# positive regulation of monocyte aggregation

Organism: Homo sapiens
Source: Gene Ontology annotations
Aspect: biological process
Evidence codes: IEA electronic annotation; IMP mutant phenotype

Any process that activates or increases the frequency, rate or extent of monocyte aggregation.

Genes annotated directly (3):
- CD44 (CD44 molecule (IN blood group)): involved in, IMP PMID:20522558
- HAS2 (hyaluronan synthase 2): involved in, IMP PMID:20522558
- NR4A3 (nuclear receptor subfamily 4 group A member 3): involved in, IMP PMID:20558821; IEA

Identifier: GO:1900625
Synonyms: activation of mononuclear phagocyte aggregation; positive regulation of mononuclear phagocyte aggregation; up regulation of monocyte aggregation; up regulation of mononuclear phagocyte aggregation; up-regulation of monocyte aggregation; up-regulation of mononuclear phagocyte aggregation
Parent terms: is a regulation of monocyte aggregation; is a positive regulation of leukocyte cell-cell adhesion
Regulates: positively regulates monocyte aggregation
